Gene list: CSNK1G3
Species: Homo sapiens
Database: Enrichr library BioPlex 2017
Set type: proteins that physically interact with the named protein or belong to its complex
Resource: http://bioplex.hms.harvard.edu/

Genes (24):
- CSNK1G2 (casein kinase 1 gamma 2)
- MED21 (mediator complex subunit 21)
- S1PR2 (sphingosine-1-phosphate receptor 2)
- TUBB (tubulin beta class I)
- DUSP22 (dual specificity phosphatase 22)
- GJB7 (gap junction protein beta 7)
- UBB (ubiquitin B)
- ANKRD13D (ankyrin repeat domain 13D)
- SLC37A3 (solute carrier family 37 member 3)
- TPCN2 (two pore segment channel 2)
- CACNG5 (calcium voltage-gated channel auxiliary subunit gamma 5)
- ARRDC3 (arrestin domain containing 3)
- RNF11 (ring finger protein 11)
- MRPL34 (mitochondrial ribosomal protein L34)
- MRAP2 (melanocortin 2 receptor accessory protein 2)
- PROSER2 (proline and serine rich 2)
- CSNK1G1 (casein kinase 1 gamma 1)
- SDC1 (syndecan 1)
- ISG20 (interferon stimulated exonuclease gene 20)
- ANKRD13A (ankyrin repeat domain 13A)
- SERHL2 (serine hydrolase like 2)
- GPR156 (G protein-coupled receptor 156)
- SLC25A41 (solute carrier family 25 member 41)
- CYP2S1 (cytochrome P450 family 2 subfamily S member 1)
